Organism: Homo sapiens
Source: Enrichr library ENCODE and ChEA Consensus TFs from ChIP-X
Set type: target genes near binding peaks of a transcription factor in ChIP experiments

Genes (775):
PDLIM1, TLE3, KIFC3, PDGFA, TIMP4, CBX7, FOXP1, LGR4, ZW10, WRAP53, H2BC13, KLF9, RAB20, RRAS, SHROOM3, SRSF6, SULF2, SLC25A36, SESN3, ETFRF1, H1-1, NFKBIA, PLEKHA1, RAX, ASNS,
DUS1L, ZNF585A, FBXL19, LPAR6, CYB5A, SLC5A11, MGRN1, CASK, FNDC3B, HOXB13, CRIP2, SOX2, MYT1, PLPP3, TIAL1, GNA13, PPM1B, FBXO31, DKK1, KRAS, CTNNB1, TLE4, MYCN, MLLT6, TPRA1,
H1-3, CNOT10, ACOT1, SCGB3A1, FGFR2, DARS2, KLHL5, AGFG2, EYA1, ZIC5, GAD2, GJB3, LARGE1, TCF7, SMIM3, RHOB, FAM13C, CSRP1, HNRNPL, RAB30, PRIM2, LHX5, HBP1, PODXL, TXNDC12,
HS3ST1, H2BC17, UPP1, LEF1, PPP1R15B, BTK, MBP, RIOK2, PTPRZ1, H3C11, ERRFI1, IFITM2, NPAS3, TCL1A, BASP1, DVL2, MED17, ABCG1, RPRM, RIC8B, VIM, ZNF217, SULF1, SRRM4, SLC9A2,
NEMF, VTA1, GRM4, LRRC15, COL4A2, TTC12, KLF12, DALRD3, ACOXL, TMED4, PCYT1B, BDH2, ROR1, SSR2, GSK3A, DNAH14, IER5L, USP37, FAH, FBXO15, H3C3, RPS26, MMEL1, MYO5C, ZNRF2,
ZBTB21, CD82, ETS1, LRRN2, KDM3A, H2AC25, CMKLR2, CCN1, FBXW10, RHOF, GPC4, H2AC11, ANKRD10, TRIB2, NAV2, CCDC60, UBE2D3, TUBB, TRIM36, TOP3A, BAIAP2L1, RERG, CPSF4L, PRMT8, LPP,
KCNK1, NEK2, PDPN, SHF, BCAT1, ATF7IP, NKX2-2, CASQ2, UBB, DPPA5, PER2, SMARCAL1, CEBPD, PGAP6, IL17RD, NR6A1, SP3, PTPRO, ADIPOR2, RALB, EGLN3, TRIM24, CITED2, H4C11, MTCL1,
LRRC34, EDN2, ARID5B, AFAP1, PARP12, DOCK7, CRMP1, HESX1, WBP11, HHIP, GADD45G, ESAM, SALL4, CDYL, TRIB3, TTC23, NFE2L3, RYBP, PDGFC, RRAGD, CHD9, NDUFAF3, VRTN, PLS3, TRIB1,
DPYS, PBX3, TRPC4AP, RALGPS2, HNRNPA1, SNX9, C9orf152, PHTF2, CDX4, NR0B1, HNRNPDL, UBA3, THBS2, TFCP2L1, RAB3IP, TMEM154, FOXO1, MYO10, TNS3, EXT1, NECTIN3, HS6ST1, IP6K1, GID8, H1-5,
CKB, MRPL38, TESK2, TLNRD1, STAT3, LEFTY2, TXLNG, SAP30, SOCS3, ALPK3, SRC, S1PR2, POLDIP3, PTGFRN, H4C3, AP3B1, TM7SF2, DAB1, SLC43A1, BAZ2B, NOTCH1, ZNF184, MRPS23, GOLGA7, GJA1,
ELL2, LAMA1, SESN2, TMEFF1, AGO2, SNAPC3, SKA2, LETM2, CALB2, FGFR1, GRAP2, MEX3C, MYBL1, NFATC3, SFXN1, JARID2, NME7, ABCC5, DBF4, TPD52, ARL6, CHFR, CEP120, ETV1, ID1,
STK39, ELOVL6, JAG1, H3C6, SASH1, ITGAV, ZBTB40, GRK6, HAS2, ZNF182, LAPTM4A, LMBRD2, AHNAK, RPS23, H2BC6, MYBPH, PTPN13, HS6ST2, NEUROG1, LRRC40, ID2, REEP3, ENAH, BRCA1, NR2C2AP,
KLHL2, GRIK3, PITX2, ZNF48, SHC4, RSBN1, BSDC1, STEAP2, NHSL3, TBXAS1, DTNA, MED25, SRSF7, TTL, NNT, UCK2, TMOD3, LRPAP1, NOTUM, AKAP1, ZNFX1, TCF3, CSTF3, RPS9, ZNF704,
G2E3, EPAS1, USP5, RFX4, SNRPN, FBLN1, FBP1, YWHAG, TRIM34, PDLIM5, BTG1, SLC25A1, CAMK2N1, XRN2, H2BC9, PMAIP1, NANOG, ABHD11, RSF1, SEZ6, ZNF205, ZFHX3, DEFB1, METTL15, H3C10,
GSTA4, LRRC2, GSTM2, SHLD2, MSH6, EGR3, ZWINT, PDZD7, KIT, SORBS1, MLLT11, CCDC171, FRAT2, JAM2, PRPS2, CLDN4, ACP6, SLCO5A1, CHORDC1, SCARB2, ARRDC3, DUSP1, SMUG1, STAG1, SLC7A5,
TCEA1, MYCL, AKAP19, CDH13, MDC1, SAXO6, ARC, RLIM, DPPA3, CD109, FLRT3, PBK, TRH, SLC13A2, PLXNA2, GJC1, MFNG, FZD2, H2BC11, HDAC4, RBBP7, CDR2, STMN3, MAP1B, UGT8,
SLC3A2, DNAAF3, ZC3HAV1, SLC39A14, CCDC174, HOXA1, CALD1, H2AJ, HMMR, RCL1, MOB3C, CENPL, CDK14, IL6ST, SFRP1, STARD10, RPL3, KLF2, ZCCHC14, OLFML2A, PTGR1, TBL1XR1, H2BC26, SH2D4B, H3C1,
FOXB1, SERINC5, ZFP64, EPHA4, ISLR2, TBX20, H1-2, KITLG, SLC7A3, MTMR12, FGF19, PTEN, GADD45A, DPAGT1, MTUS1, TNRC6B, TWSG1, MTF2, ZNF646, LDLRAD4, STMN1, SALL1, SPIC, NBR1, BMP4,
BMP7, ETV5, BAMBI, DYNC1I2, RASA1, SMARCAD1, BLCAP, IVNS1ABP, STK4, SNX10, CACYBP, EPHX2, GBX2, ZNF280C, MAT2B, VDAC1, EPC2, CHN2, PPIC, TLE1, MOBP, ARMCX1, CCKAR, ITGA1, TSHZ1,
ZNF710, FOXN3, DNAJB6, LARP7, RTN3, PHC1, SLC25A40, STAP2, SPP1, ALPL, HS3ST3B1, RFWD3, SLC38A4, IGFBP2, ABCG2, TSSK3, SLC15A1, PDK1, SPRY4, ANKLE2, LRRTM3, FZD7, NODAL, DRC8, SFPQ,
ANP32A, PHACTR3, FSCN1, ANO6, CPT1A, PTHLH, CACNA2D1, CSNK1E, CAVIN3, ARL6IP5, AP2M1, ETV6, SPAG9, SLC16A6, RNF32, SOCS2, H2BC7, CRIPTO, MATCAP1, SKIL, KCNMB4, PDE12, SYPL2, ARFGEF1, TBXT,
MSX1, LGR6, EFNA4, FBXO5, SCD5, ATP9A, CHD2, SCN5A, CBX3, GTF2I, NUFIP2, MSLN, POU5F1, LRP2, BMF, APOC1, H2BC21, UBALD2, INSM1, CNOT9, CACNG3, MAN1A1, SIRPA, HDAC9, ICE2,
CLPB, ZCRB1, GNAS, ARHGDIA, PALM2AKAP2, TRIM8, EPHA1, FZD1, KCNN2, OPN3, ATP1B1, PEG10, PIN4, RHOU, LOXL2, FEM1A, DDX17, PRCC, FOXD2, RNF182, TFAP2C, GPT2, CD38, FOXD1, RIPK3,
TOP3B, LY6E, HEY1, SEMA3A, UHRF2, ST3GAL4, EBF3, ARHGAP12, NEDD4L, RTP4, LEFTY1, SACS, TBC1D9, GPC6, ZBTB45, MAP4K4, IDUA, FN1, SPRED1, FOS, ENC1, MCTS1, TICRR, BRINP2, SUGCT,
H2BC8, PAX6, DLL1, MTSS1, NUDT4, FZD10, CD24, SKAP2, HOXB1, BCAS1, BTN2A2, DST, SERTAD2, MESD, GADD45B, FUNDC1, CACHD1, ATF4, HNRNPU, SLC6A1, NREP, NFIB, NEDD4, NRARP, USP25,
UFM1, PLSCR1, B4GALT6, SCNN1A, OVOL2, TFAP2A, STK35, PHACTR1, PLLP, PTMA, JUP, SLC38A2, METTL16, MME, COBL, PRIMPOL, YPEL2, TOP2A, ZFP36L1, ATL1, ZSCAN10, ITPK1, RIGI, RXRA, GRHL2,
DUSP6, GEMIN7, ELAVL2, SSBP3, PIPOX, KCNH8, FAM91A1, CA13, LDHB, LMO4, NTN1, TNFRSF19, NEURL1, NSD3, ZSCAN2, GNPDA2, VWA5A, MYO1E, AQP3, PRR11, GSC, REST, RNASE4, PORCN, PCMTD1,
PKN2, CCDC34, DIDO1, ADAMTSL1, NTNG1, RIF1, WASF3, VEGFC, TP53BP1, RPS19, MLLT10, CDH6, OGT, TUBB2B, H2AX, CDC14B, GAD1, FLI1, DNAJC6, SMAD6, NEFL, PLPP1, SNX1, NRP2, GRSF1,
UBL3, HLTF, GDF3, SNAPC1, PROX1, FDFT1, FRS2, NID2, AGPAT5, PKIA, PPP1R2, DPYSL4, RCN1, FKBP7, CRIM1, FTL, TRIM28, ANKRD6, SMG7, MUC1, H3-3B, CAPRIN1, ATP2A2, FOXA2, BMP2,
EPB41L1, FAM162A, IRX2, H6PD, IFITM1, HNRNPA2B1, H2BC3, TAF12, CDCA5, POLR3E, CCN2, BORCS5, HMGCR, SRGAP3, INTS9, TBX3, BTF3L4, MYL11, ELMO1, KCNJ6, TEK, ASXL1, KAT7, DGKQ, LY75,
HSP90AB1, ASAH1, PLEKHG3, CDKAL1, DLL4, C2CD5, RHBDD2, MACROH2A2, ZNF428, FZD3, NR5A2, ONECUT1, ZIC2, TMEM60, SPRY2, H2AC12, STK38, TFPI, RABGAP1L, ATG14, ZDHHC14, CTH, DYRK3, NDUFB4, DNAI7

Set: SOX2_CHEA
